GO term: labyrinthine layer blood vessel development
Species: Canis lupus familiaris
Database: Gene Ontology annotations
Description: The process whose specific outcome is the progression of a blood vessel of the labyrinthine layer of the placenta over time, from its formation to the mature structure. The embryonic vessels grow through the layer to come in close contact with the maternal blood supply.
Identifier: GO:0060716
Parent terms: is a embryonic organ development; is a placenta blood vessel development; part of labyrinthine layer development
Aspect: biological process
Evidence codes: IEA electronic annotation

Genes annotated directly (1):
- HEY2 (hes related family bHLH transcription factor with YRPW motif 2): involved in, IEA
